Organism: Mus musculus
Source: miEAA, miRTarBase mature

microRNAs (1):
- mmu-miR-124-3p

microRNA set: Tsku
